EDODEKIN ALFA
Homo sapiens, Harmonizome dataset DGIdb Drug Targets 2026

Link: https://dgidb.org/results?searchType=drug&searchTerms=EDODEKIN ALFA
Set type: drug
Association: protein-drug associations by data aggregation and curation
Measurement: association by data aggregation

Genes (9):
- STAT4 (signal transducer and activator of transcription 4)
- CDKN1B (cyclin dependent kinase inhibitor 1B)
- IL17A (interleukin 17A)
- TGM2 (transglutaminase 2)
- BIRC5 (baculoviral IAP repeat containing 5)
- TYK2 (tyrosine kinase 2)
- BDNF (brain derived neurotrophic factor)
- ERBB2 (erb-b2 receptor tyrosine kinase 2)
- TP53 (tumor protein p53)
